# NANAOMYCIN

Organism: Homo sapiens
Source: Harmonizome dataset DGIdb Drug Targets 2026
Set type: drug
Association: protein-drug associations by data aggregation and curation
Measurement: association by data aggregation

Genes (13):
PAX8, RACGAP1, WRN, HSP90AA1, POLH, PLK1, USP1, POLI, ATXN2, IDH1, KDM4A, VDR, NFE2L2

Link: https://dgidb.org/results?searchType=drug&searchTerms=NANAOMYCIN
